# Floating-Harbor syndrome

Organism: Saccharomyces cerevisiae S288C
Source: Alliance of Genome Resources disease annotations
Evidence codes: IEA electronic annotation

A syndrome characterized by growth retardation, proportionate short stature, delayed bone age, delayed speech development and facial features including triangular shape, deep-set eyes, long eyelashes, bulbous nose, wide columella, short philtrum, and thin lips that has material basis in heterozygous mutation in the SRCAP gene on chromosome 16p11.2.

Associated genes (1):
- SWR1 (chromatin-remodeling protein SWR1): implicated via orthology, IEA based on SRCAP (Hsa)

Identifier: DOID:0111358
Synonyms: FLHS; Leisti-Hollander-Rimoin syndrome; Pelletier-Leisti syndrome
Parent terms: is a autosomal dominant disease; is a ventricular septal defect; is a syndrome; is a Growth Disorders; is a Multiple Abnormalities; is a Craniofacial Abnormalities
